# subendocardial myocardial infarction

Organism: Homo sapiens
Source: Harmonizome dataset DISEASES Text-mining Gene-Disease Association Evidence Scores
Set type: disease
Association: gene-disease associations from automated text-mining of biomedical literature
Measurement: association by text-mining

Genes (9):
LDHA, MB, SELE, SERPINE1, EDN1, VCAM1, SERPINC1, ICAM1, F2
